Zfp414 (zinc finger protein 414)
Mus musculus, DoRothEA, low-confidence levels D and E

Confidence scale: A (highest, curated) to E (lowest, predicted from motifs or co-expression)

Confidence E, positive mode of regulation (721):
1110065P20Rik, 1700003E16Rik, 2310022A10Rik, 2310033P09Rik, 2310061I04Rik, 4933405L10Rik, 9430015G10Rik, 9930012K11Rik, Aamp, Abcb8, Abhd1, Abhd11, Abhd14a, Abhd17a, Acad9, Acap3, Acbd6, Acd, Acsf3, Acsl4, Actr1b, Adam9, Adamts13, Adat3, Adck1,
Adck5, Adissp, Ahcyl1, AI837181, Aip, Akt1s1, Aldh16a1, Alkbh3, Alkbh4, Alkbh7, Amdhd2, Anapc2, Ankrd39, Ankrd54, Anks3, Antkmt, Ap4m1, Ap5s1, Ap5z1, Aprt, Araf, Arf5, Arfgap1, Arfgap2, Arfrp1,
Arhgap33, Arl16, Arl2, Arl5a, Armc5, Armc6, Arsa, Ascc2, Aspscr1, Atat1, Atf6b, Atg10, Atp11b, Atp13a1, Atp13a3, Atp5f1d, B020011L13Rik, B3galt6, B3gat3, B4galt7, B9d1, Babam1, Bad, Bbln, Bbs5,
Bcl2l12, Bcl7c, Bcs1l, Bhlhe40, Bicra, Bloc1s1, Bola1, Borcs6, Borcs8, Brat1, Brd9, Brf1, Btbd2, Btbd6, C030006K11Rik, C1qtnf4, Cabin1, Cactin, Capn10, Cars2, Cavin3, Cby1, Cc2d1a, Ccdc106, Ccdc12,
Ccdc124, Ccdc22, Ccdc61, Ccdc85b, Ccer2, Ccs, Cdc37, Cdpf1, Cenpt, Cep131, Cfap410, Chchd5, Chchd6, Chlsn, Chmp1a, Chmp6, Chtf18, Ciao3, Cisd3, Clba1, Cldnd2, Clec11a, Cln6, Coa3, Commd1,
Commd1b, Commd3, Commd4, Commd5, Commd7, Comt, Comtd1, Cope, Cops7a, Coq4, Cox5b, Cox5b-ps, Cpd, Cptp, Cracr2b, Crip1, Csnk2b, Cstpp1, Ctbp1, Ctdsp1, Ctu1, Cul7, Cuta, Cxxc1, Cysrt1,
Czib, Dalrd3, Dbnl, Dcaf15, Dctn3, Ddah2, Ddx41, Deaf1, Decr2, Dennd6b, Dgcr2, Dgcr6, Dhps, Dhrs4, Dis3l2, Dmap1, Dnajc17, Dnajc30, Dnajc4, Dnph1, Dohh, Dpm3, Dpp7, Drg2, Dtymk,
Dus1l, Dus3l, Dut, Dxo, Dyrk1b, E4f1, Ecsit, Edf1, Eefsec, Ehmt2, Eif3g, Eipr1, Elob, Elp5, Elp6, Emc10, Emc9, Endov, Eral1, Ercc1, Ercc2, Ercc3, Eri3, Ermard, Ermardl2,
Ess2, Eva1b, Evi5l, Faah, Faap100, Fam174c, Fam234a, Fam3a, Fam53a, Fam98c, Fars2, Fastk, Fbrsl1, Fbxl15, Fbxl19, Fbxl6, Fbxl9, Fbxw5, Fbxw9, Fcsk, Fgfbp3, Fibp, Fis1, Fiz1, Fkbp8,
Flywch1, Flywch2, Fmc1, Fndc3b, Fntb, Foxred1, Fpgs, Frs3, Fuz, Fzr1, G6pc3, Gaa, Gadd45gip1, Galt, Gamt, Gfer, Gga1, Ggact, Ghdc, Gipc1, Gnptg, Gpaa1, Gps1, Grhpr, Grn,
Gss, Gstk1, Gstz1, Gtf3c5, Guk1, H1f10, Hacl2, Haus5, Hcfc1r1, Hddc3, Hgh1, Higd2a, Hint2, Hipk3, Hmg20b, Hras, Hsd17b8, Hspbp1, Hyal1, Hyi, Idh3b, Idh3g, Idua, Ift27, Igfals,
Il17rc, Inafm1, Ino80c, Ino80e, Ints1, Ints15, Ipo7, Irf2bp1, Isoc2a, Isoc2b, Itfg2, Itpa, Jmjd8, Josd2, Jund, Katnb1, Kctd13, Kdm8, Kif22, Klhdc9, Klhl22, L3mbtl2, Lage3, Lamtor1, Lamtor4,
Lhpp, Lin7b, Llgl1, Lmf1, Lmf2, Lrfn4, Lrp3, Lrrc14, Lrrc75b, Lsm3, Lsm4, Lyrm9, Lztr1, Macrod1, Mad1l1, Man1a, Man1b1, Map1lc3a, Map2k2, Map2k7, Map3k11, Mbd6, Mblac1, Mcat, Mcrip1,
Mcrip2, Mcrs1, Mecr, Med11, Med16, Metap1d, Mettl25b, Mettl26, Mgmt, Mib2, Micos13, Mif, Miip, Mks1, Mlst8, Mmab, Mmp23, Mospd3, Mpg, Mpnd, Mrpl11, Mrpl12, Mrpl2, Mrpl21, Mrpl23,
Mrpl28, Mrpl4, Mrpl41, Mrpl43, Mrpl54, Mrpl55, Mrpl57, Mrps21, Mrps26, Mrps34, Mta1, Mtg2, Mthfsd, Mus81, Mutyh, Mvb12a, Mxd4, Myg1, Mzf1, Mzt2, Naa38, Nagpa, Nat14, Naxe, Ncaph2,
Nckap1, Ndufa11, Ndufa13, Ndufa3, Ndufaf3, Ndufaf8, Ndufb7, Ndufs6, Ndufs7, Ndufs8, Ndufv1, Necab3, Nelfa, Nelfb, Nelfe, Nfyc, Nme3, Nme4, Nmral1, Noc4l, Nop53, Nosip, Noxa1, Npepl1, Nprl3,
Nrl, Nsun5, Nt5c, Nthl1, Nubp2, Nudt1, Nudt14, Nudt16l1, Nudt22, Ogfod3, Otub1, Oxld1, P2rx6, Pak2, Pak4, Parp10, Parp3, Paxx, Pcif1, Pdf, Pemt, Pex10, Pex11g, Pex14, Pex39,
Pgap3, Pgls, Phpt1, Pick1, Pidd1, Pigq, Pih1d1, Pin1, Pin1rt1, Pkn1, Plekhj1, Pmf1, Pmpca, Pmvk, Pnkp, Pnpla2, Poll, Polm, Polr2e, Polr2i, Polrmt, Pop5, Ppcdc, Ppdpf, Ppil2,
Ppox, Ppp1r12c, Ppp1r15b, Ppp1r16a, Ppp1r35, Ppp1r37, Ppp2r1a, Prkar1b, Prkrip1, Prmt7, Prpf31, Prr12, Prr14, Prr22, Prrt3, Prss36, Psmg3, Ptges2, Ptov1, Ptpn23, Ptrhd1, Pusl1, Pycr3, Qtrt1, R3hcc1,
Rab11b, Rab1b, Rab40b, Rab40c, Rabac1, Rabep2, Rabggta, Rabl6, Raly, Ranbp1, Ranbp3, Rassf7, Rbck1, Rbfa, Rbm42, Rbx1, Rcc1l, Recql4, Recql5, Rev3l, Rex1bd, Rfng, Rfx1, Rfxank, Rhbdd3,
Rhot2, Ring1, Rnf126, Rnf167, Rnf25, Rnh1, Rnpep, Rock2, Rogdi, Romo1, Rpl13, Rpl28, Rps15, Rps19bp1, Rps6kb2, Rpusd1, Rpusd3, Rtl8a, Rtl8b, Rtl8c, Sac3d1, Sars2, Scaf1, Scamp4, Scand1,
Scrn2, Sdhaf1, Sf3a2, Sf3b5, Sh2b1, Sh3glb1, Sh3glb2, Sharpin, Sirt3, Sirt6, Siva1, Skic8, Slc25a10, Slc25a26, Slc25a45, Slc33a2, Slc35h1, Slc39a3, Slc49a3, Slc66a1, Smarcal1, Smarcb1, Smpd4, Smyd5, Snapc4,
Snrnp35, Snrpa, Snrpc, Socs4, Spaca9, Spag7, Spatc1l, Sphk2, Spns1, Sppl2b, Ssbp4, Ssna1, Stk11, Stk25, Stoml1, Stub1, Sugp1, Surf1, Surf2, Swsap1, Sympk, Tab1, Tada3, Taf10, Taf6l,
Tapbpl, Tarbp2, Tars2, Tax1bp3, Taz, Tbc1d17, Tbc1d22a, Tbcb, Tbl3, Tcea2, Tcta, Tedc1, Telo2, Tfpt, Thap7, Thop1, Timm13, Timm17b, Tjap1, Tkfc, Tmco4, Tmem129, Tmem134, Tmem141, Tmem143,
Tmem160, Tmem161a, Tmem17, Tmem175, Tmem18, Tmem203, Tmem205, Tmem218, Tmem222, Tmem223, Tmem234, Tmem238, Tmem256, Tmem259, Tmem39b, Tmem42, Tmem80, Tmem86b, Tmem8b, Tmub1, Tmub2, Toe1, Tpgs1, Tradd, Trappc1,
Trappc12, Trappc2l, Trappc5, Trappc6a, Trappc9, Trip6, Trir, Trmt2a, Trmt61a, Trpt1, Tsc2, Tspo, Tspoap1, Tsr3, Ttc36, Ttll1, Tubgcp2, Tusc2, Tut1, Txnrd2, Tysnd1, U2af1l4, Uba7, Ubqln1, Ubtf,
Ubxn11, Ubxn6, Uckl1, Ulk3, Unc93b1, Unk, Uqcc3, Urm1, Urod, Uros, Use1, Usf2, Usp32, Usp9x, Vac14, Vma22, Vps28, Vps33b, Vps51, Vps52, Vps9d1, Wdr13, Wdr18, Wdr24, Wdr25,
Wdr83os, Xab2, Xrcc1, Ydjc, Yif1b, Yipf2, Yipf3, Yju2, Yju2b, Zbtb17, Zbtb45, Zbtb48, Zc3h4, Zdhhc1, Zfp13, Zfp141, Zfp213, Zfp282, Zfp316, Zfp335, Zfp341, Zfp358, Zfp362, Zfp386, Zfp41,
Zfp428, Zfp444, Zfp511, Zfp524, Zfp575, Zfp579, Zfp580, Zfp628, Zfp653, Zfp688, Zfp719, Zfp770, Zfp771, Zfp784, Zfp787, Zfp865, Zfpm1, Zfy1, Zfy2, Znhit1, Znrd2
